Organism: Homo sapiens
Source: Harmonizome dataset HMDB Metabolites of Enzymes
Set type: metabolite
Association: protein-metabolite associations by manual literature curation
Measurement: association by literature curation

Genes (34):
MOGAT1, LIPF, DGAT1, APOA5, LPL, PLB1, CPT2, P4HB, PNLIP, PNPLA3, PNPLA4, APOA4, APOC3, DGAT2, CEL, LIPG, LIPC, CES1, APOB, LIPA, LIPE, PNLIPRP2, APOA1, CPT1B, CPT1A,
MOGAT3, CETP, MTTP, MGLL, SLC27A1, APOE, PNLIPRP1, MOGAT2, CD36

Set: TG(20:1(11Z)/24:0/20:5(5Z,8Z,11Z,14Z,17Z))
Link: http://www.hmdb.ca/metabolites/HMDB50429
